SATB2 (SATB homeobox 2)
Homo sapiens, ChEA3 tissue library, other lower GI

Content: genes co-expressed with the factor in samples of this tissue

Co-expressed genes (300):
GALNT5, NXPE1, NXPE2, PDE3B, PTGDR, AMACR, IRF2BP2, TPH1, SYT13, TRIM71, MARCHF8, KIF5C, POF1B, PADI2, RIMS4, NEFL, HEPACAM2, VAV3, HAVCR1, PRKACB, VSTM2A, RP3-422G23.4, ATP9A, SCGN, SH3BGRL2,
DYRK2, SEMA6A, LRATD1, FAR2, PLBD1, NEDD4L, RPS6KA3, RMND5A, WSCD2, GLCE, CNNM4, ATP8A1, MACIR, FER1L6, LMTK2, CPA6, GFPT1, SORL1, SYTL2, EPB41, SLC27A2, RIMS3, BMP2K, KCNS3, TAGLN3,
SCN3A, GALNT12, RP11-84C10.1, GALNT7, TLN2, FOXA1, AKAP7, SLC2A13, CLINT1, PTPRK, ATP8B1, NIPAL1, MAGI3, USP30, RP3-407E4.3, PLOD2, BCAS1, SLC19A3, HMGCS1, CD164, SATB1, TSPAN6, ANKMY2, RET, NAB1,
BMP3, PPP1R3B, RAD23BP1, RGMB, GOLIM4, PAPSS2, SNTB1, DDAH1, DNMBP, ZNF536, KCNQ2, SNAP25, NET1, RARRES1, SPTBN1, PRPH, STXBP5, SCN9A, NCAM1, CSNK2A1, ITM2C, ELAVL4, PHOX2B, TOX, ARRDC4,
HS3ST5, CAST, RP3-407E4.2, ERLIN2, GAB1, NOL4, GALNT1, SHISA7, PRR5L, CYP3A7, P2RY1, ATXN7L3B, CAB39, NOX1, CAPN9, EIF2S3, PLP1, SLC36A1, TSPAN3, NHSL1, GOLM2, ATE1, NCAM2, FARP2, PLPPR1,
PDE3A, ZNF608, PLXNA2, PTP4A1, HOXD1, ASAP2, CASK, FNDC9, ST6GAL1, INA, SERPINA7, TET3, SEMA4G, TMEM38B, GNG2, PGAP4, MYO1D, MTMR11, CCNG2, STMN2, KLF5, LRP11, LCOR, TSC22D2, ENDOD1,
OR52K3P, RP11-568K15.1, MYB, EEF1A2, SLC35D1, PIK3C2B, MBNL3, IGSF1, NGB, ITFG1, XK, CDH1, GCG, FOXJ3, LIMA1, CHL1, LMO3, RFLNA, LRRC8D, FBXW11, NOL4L, MED14, LBR, ASXL3, PKIA,
ELAVL3, RAP2C, ARFGEF3, SPOCK3, ALDH18A1, PRELID2, IDI1, GCNT1, CPNE8, NBR1, LMX1A, RAVER2, PTPN21, UGT8, RRAS2, TM9SF2, CNTNAP5, EDIL3, AHSP, NPNT, BEND3, SPRY2, F2RL1, IGSF3, SUSD1,
PCSK1, ZCCHC14, THRB, VIP, EDEM3, ERAP1, EEIG2, MCU, CDK8, MIER3, DUSP16, TFRC, PRKG1, MYT1, CAMK2D, ABCB10, ACVR2A, TUBGCP3, RTN1, PLEKHA6, RRN3, H2BC21, NR3C2, PAQR5, GPR160,
SNRK, GLUD1, FBXO34, CYP2U1, VIPR1, SH3RF1, EPCAM, SEMA3D, ZFTA, KBTBD11, PDE8A, HEPH, CHRNA3, PAQR9, SUCLG2, AGAP1, AGT, APPL2, CLCN3, SP1, FEM1B, MUC17, ALDH5A1, C2orf72, LGR5,
TMEM178B, ALB, KLF3, BRINP3, SOX10, CPLX2, RP11-1084J3.3, SLC38A4, POU3F4, PRDM11, ADCY8, EPB41L5, NEO1, TRIM44, SPTLC1, HHIP, RAPGEF2, ITPRID2, UHRF2, CDKN1B, DTX4, LRPPRC, NEK7, ITIH2, GPC3,
ZSWIM5, CEBPG, EIF4EBP2, ADAMTSL1, TMEM164, CPN1, CRACD, MAP2, DMXL2, CFTR, MTURN, KIF1A, AC104389.1, SLC13A1, PAG1, SPTA1, USP24, IL13RA1, MUC2, NT5DC1, ZDHHC20, PNRC2, RNF103, RASAL2, TAF5L
